Organism: Pseudomonas syringae pv. tomato DC3000
Source: iModulonDB, dataset modulome
Method: independent component analysis of an RNA expression compendium
Expression variance explained: 0.50%

Member genes:
- PSPTO_0153: LLM class flavin-dependent oxidoreductase [Energy production and conversion]
- msrA (PSPTO_0405): peptide-methionine (S)-S-oxide reductase MsrA [Energy production and conversion]
- clpB (PSPTO_0829): ATP-dependent chaperone ClpB [Post-translational modification, protein turnover,and chaperones]
- PSPTO_1205: HPF/RaiA family ribosome-associated protein [Translation, ribosomal structure and biogenesis]
- PSPTO_RS08685: hypothetical protein
- htpX (PSPTO_1778): protease HtpX [Post-translational modification, protein turnover,and chaperones]
- uvrB (PSPTO_2164): excinuclease ABC subunit UvrB [Replication, recombination and repair]
- PSPTO_2170: Hsp20 family protein [Post-translational modification, protein turnover,and chaperones]
- htpG (PSPTO_2208): molecular chaperone HtpG [Post-translational modification, protein turnover,and chaperones]
- kdpF (PSPTO_2241): K(+)-transporting ATPase subunit F
- PSPTO_RS14105: DUF1534 domain-containing protein
- PSPTO_2729: DUF934 domain-containing protein [Function unknown]
- cysI (PSPTO_2730): nitrite/sulfite reductase [Energy production and conversion]
- PSPTO_RS29925: hypothetical protein
- lon (PSPTO_3724): endopeptidase La [Post-translational modification, protein turnover,and chaperones]
- fnr-1 (PSPTO_4024): ferredoxin--NADP reductase [Energy production and conversion]
- lon (PSPTO_4210): endopeptidase La [Post-translational modification, protein turnover,and chaperones]
- groL (PSPTO_4376): chaperonin GroEL [Post-translational modification, protein turnover,and chaperones]
- groES (PSPTO_4377): co-chaperone GroES [Post-translational modification, protein turnover,and chaperones]
- fxsA (PSPTO_4379): membrane protein FxsA [Function unknown]
- pmbA (PSPTO_4463): metalloprotease PmbA [Function unknown]
- tldD (PSPTO_4465): metalloprotease TldD [Function unknown]
- PSPTO_4466: carbon-nitrogen hydrolase family protein [Function unknown]
- dapB (PSPTO_4503): 4-hydroxy-tetrahydrodipicolinate reductase [Amino acid transport and metabolism]
- dnaJ (PSPTO_4504): molecular chaperone DnaJ [Post-translational modification, protein turnover,and chaperones]
- dnaK (PSPTO_4505): molecular chaperone DnaK [Post-translational modification, protein turnover,and chaperones]
- grpE (PSPTO_4506): nucleotide exchange factor GrpE [Post-translational modification, protein turnover,and chaperones]
- PSPTO_4611: YncE family protein [Function unknown]
- PSPTO_RS24155: DUF1534 domain-containing protein [Function unknown]
- PSPTO_4667: DUF2076 domain-containing protein [Function unknown]
- cbpA (PSPTO_4897): curved DNA-binding protein [Post-translational modification, protein turnover,and chaperones]
- hfq (PSPTO_4942): RNA chaperone Hfq [Translation, ribosomal structure and biogenesis]
- hslV (PSPTO_5140): ATP-dependent protease subunit HslV [Post-translational modification, protein turnover,and chaperones]
- hslU (PSPTO_5141): ATP-dependent protease ATPase subunit HslU [Post-translational modification, protein turnover,and chaperones]
- PSPTO_5142: DUF971 domain-containing protein [Function unknown]

iModulon: Chaperone iModulon
Function: Chaperones, heat shock proteins, proteins involved in repair processes other than in response to heat shock, ATP-dependent protease ATPase subunits
Category: Stress Response
